Organism: Caenorhabditis elegans
Source: Gene Ontology annotations
Aspect: molecular function
Evidence codes: IBA biological aspect of ancestor; IEA electronic annotation; ISS sequence or structural similarity

Genes annotated directly (2):
- acly-2: enables, IEA; IBA
- acly-1: enables, IEA; ISS; IBA

GO term: ATP citrate synthase activity
Catalysis of the reaction: acetyl-CoA + ADP + H+ + oxaloacetate + phosphate = ATP + citrate + CoA.
Identifier: GO:0003878
Synonyms: ATP-citrate (pro-S)-lyase activity
Parent terms: is a acyltransferase activity, acyl groups converted into alkyl on transfer
